Organism: Caenorhabditis elegans
Source: Gene Ontology annotations
Aspect: biological process
Evidence codes: IEA electronic annotation

Genes annotated directly (1):
- samt-1 (Molybdate-anion transporter): involved in, IEA

GO term: molybdate ion transport
The directed movement of molybdate (MoO4 2-) ions into, out of or within a cell, or between cells, by means of some agent such as a transporter or pore. Molybdate is the bivalent anion derived from molybdic acid.
Identifier: GO:0015689
Parent terms: is a inorganic anion transport
